Organism: Rattus norvegicus
Source: Rat Genome Database disease ontology annotations
Evidence codes: IMP mutant phenotype; ISO sequence orthology; ISS sequence or structural similarity

Genes annotated directly (10):
- Ldha (lactate dehydrogenase A): ISO from ClinVar PMID:16199547
- Ehhadh (enoyl-CoA hydratase and 3-hydroxyacyl CoA dehydrogenase): ISO from CTD
- Gatm (glycine amidinotransferase): ISO from CTD; ISO from ClinVar PMID:25741868
- Lrp2 (LDL receptor related protein 2): ISS from MouseDO
- Whamm (WASP homolog associated with actin, golgi membranes and microtubules): ISS from MouseDO
- Gpx3 (glutathione peroxidase 3): ISO from CTD PMID:9851889
- Hnf4a (hepatocyte nuclear factor 4, alpha): ISS from MouseDO
- Ctns (cystinosin, lysosomal cystine transporter): IMP PMID:35695380
- Slc2a2 (solute carrier family 2 member 2): ISO from ClinVar PMID:10697967; ISO from CTD PMID:11810292; ISO from ClinVar PMID:25741868
- Slc34a1 (solute carrier family 34 member 1): ISO from CTD; ISO PMID:20335586

Further genes annotated to more specific terms (3):
Ndufaf6, Rrm2b, Scnn1b

Disease: Fanconi syndrome
A renal tubular transport disease of the proximal renal tubes characterized by glucosuria, phosphaturia, generalized aminoaciduria and HCO3 wasting.
Identifier: DOID:1062
Synonyms: adult Fanconi anemia; adult Fanconi syndrome; congenital Fanconi syndrome; De Toni-Debre-Fanconi Syndrome; deToni Fanconi syndrome; Fanconi-de-Toni syndrome
Parent terms: is a syndrome; is a renal tubular transport disease
Child terms with annotated genes: Fanconi renotubular syndrome 1 (2); Fanconi renotubular syndrome 2 (1); Fanconi renotubular syndrome 3 (1); Fanconi renotubular syndrome 4 (2); Fanconi renotubular syndrome 5 (1); Rod-Cone Dystrophy, Sensorineural Deafness, and Fanconi-Type Renal Dysfunction (1)
